Rabies virus ERA: curated Gene Ontology annotations
Source: UniProt-GOA
Evidence codes: IPI physical interaction; ISS sequence or structural similarity

GTPase activity (molecular function, GO:0003924)
- L (Large structural protein): enables, ISS

protein binding (molecular function, GO:0005515)
- M (Matrix protein): enables, IPI with UniProtKB:P38606 PMID:33208464; enables, IPI with UniProtKB:Q96QZ7 PMID:33208464; enables, IPI with UniProtKB:Q96QZ7 PMID:37100772

entry receptor-mediated virion attachment to host cell (biological process, GO:0098670)
- G (Glycoprotein): involved in, ISS

fusion of virus membrane with host endosome membrane (biological process, GO:0039654)
- G: involved in, ISS

negative stranded viral RNA replication (biological process, GO:0039689)
- L: involved in, ISS

host cell cytoplasm (cellular component, GO:0030430)
- M: located in, ISS
- L: located in, ISS

host cell endomembrane system (cellular component, GO:0033645)
- M: located in, ISS

viral membrane (cellular component, GO:0036338)
- G: located in, ISS

virion membrane (cellular component, GO:0055036)
- M: located in, ISS
